Thymus caespititius: curated Gene Ontology annotations
Source: UniProt-GOA
Evidence codes: EXP inferred from experiment; ISS sequence or structural similarity

gamma-terpinene synthase activity (molecular function, GO:0102903)
- TPS2 (Gamma-terpinene synthase, chloroplastic): enables, EXP PMID:23624978

protein homodimerization activity (molecular function, GO:0042803)
- TPS2: enables, ISS
- TPS5 (Alpha-terpineol synthase, chloroplastic): enables, ISS
